Organism: Homo sapiens
Source: miEAA, GO Annotations indirect mature

microRNAs (31):
- hsa-miR-124-3p
- hsa-miR-145-5p
- hsa-miR-181a-5p
- hsa-miR-18a-5p
- hsa-miR-1910-3p
- hsa-miR-2682-5p
- hsa-miR-26a-5p
- hsa-miR-30a-5p
- hsa-miR-3148
- hsa-miR-346
- hsa-miR-34a-5p
- hsa-miR-34b-5p
- hsa-miR-376a-5p
- hsa-miR-4423-3p
- hsa-miR-449c-5p
- hsa-miR-4680-5p
- hsa-miR-494-3p
- hsa-miR-510-3p
- hsa-miR-548ac
- hsa-miR-548as-3p
- hsa-miR-548bb-3p
- hsa-miR-548d-3p
- hsa-miR-548h-3p
- hsa-miR-548z
- hsa-miR-629-5p
- hsa-miR-6511a-5p
- hsa-miR-6808-5p
- hsa-miR-6893-5p
- hsa-miR-7-5p
- hsa-miR-873-5p
- hsa-miR-940

microRNA set: skeletal muscle tissue regeneration (GO:0043403)
